negative regulation of exit from meiosis
Xenopus laevis, Gene Ontology annotations

Any process that stops, prevents or reduces the frequency, rate or extent of exit from meiosis.

Identifier: GO:0106061
Parent terms: is a regulation of exit from meiosis; is a negative regulation of meiotic cell cycle phase transition
Regulates: negatively regulates exit from meiosis
Aspect: biological process
Evidence codes: IMP mutant phenotype; ISS sequence or structural similarity

Genes annotated directly (2):
- fbxo5.L (F-box protein 5 L homeolog): acts upstream of or within, ISS
- fbxo5.S (F-box protein 5 S homeolog): acts upstream of or within, IMP PMID:11976684
